Relations of Homo sapiens TRPS1 in MSigDB transcription factor motif sets, through Pathway Commons

TRPS1 has its expression controlled by AR; CDC5L; CEBPA; E2F1; ESR1; FOXA1; FOXD1; FOXF2; FOXJ2; FOXO4; GATA1; GATA6; HNF1A; HNF4A; HSF1; MAZ; MEF2A; NF1; NR6A1; OR5I1; PAX4; PITX2; POU1F1; POU2F1; RFX1.
TRPS1 has its expression controlled by SMAD4; SP1; STAT5A; STAT6; TCF3; VDR; ZEB1.